lipoprotein transport
Canis lupus familiaris, Gene Ontology annotations

The directed movement of any conjugated, water-soluble protein in which the nonprotein group consists of a lipid or lipids, into, out of or within a cell, or between cells, by means of some agent such as a transporter or pore.

Identifier: GO:0042953
Parent terms: is a protein transport; is a lipoprotein localization
Aspect: biological process
Evidence codes: IBA biological aspect of ancestor; IEA electronic annotation; ISS sequence or structural similarity

Genes annotated directly (4):
- APOB (apolipoprotein B): involved in, IBA; IEA
- CD36 (CD36 molecule): involved in, IBA; IEA
- UNC119 (unc-119 lipid binding chaperone): involved in, IBA; IEA; ISS
- UNC119B (unc-119 lipid binding chaperone B): involved in, IBA; IEA

Genes annotated directly: involved in, IEA (5):
MIA3, SAR1B, SURF4, VMP1, ZDHHC17
